# regulation of male germ cell proliferation

Organism: Homo sapiens
Source: Gene Ontology annotations
Aspect: biological process
Evidence codes: ISS sequence or structural similarity

Any process that modulates the frequency, rate or extent of male germ cell proliferation.

Shown not to apply (1):
- RHBDD1 (rhomboid domain containing 1): involved in, ISS

Further genes annotated to more specific terms (1):
- CIB1 (calcium and integrin binding 1)

Identifier: GO:2000254
Parent terms: is a regulation of germ cell proliferation
Regulates: regulates male germ cell proliferation
Child terms with annotated genes: positive regulation of male germ cell proliferation (1)
